FIZ1 (FLT3 interacting zinc finger 1)
Homo sapiens, ChEA3 tissue library, retina

Content: genes co-expressed with the factor in samples of this tissue

Co-expressed genes (300):
PCIF1, SMDT1, TBC1D17, COA3, DYNLRB1, RAB11B, GSK3A, IDH3G, TFPT, LCMT1, DNAL4, TMEM230, NRSN2, RNF167, TECR, UBL7, RANGRF, SOX15, VPS25, GPS2, TXN2, ATP6V1F, CHMP2A, NDUFA6, TCEA2,
USF2, PPP1R11, COX6B1, ERG28, ATP5PF, WBP1, SLC25A11, PET100, NDUFS2, DCTN3, PRAF2, SMARCB1, DMRTC1B, ATP6V0C, BACC1, ZNF784, RHBDD2, ESS2, PPP1R7, NDUFA3, THTPA, VEGFB, SLC6A8, LIN37, LHPP,
GOT2, ALKBH7, MLST8, MRPL40, GRINA, SNX12, SNU13, GARIN5A, NAA38, TMEM94, WBP2, MAPK3, INAFM1, GORASP2, SUMO3, ATP6AP1, NUDT16L1, ZNF574, POLR2I, CHCHD10, PNKD, BSCL2, MPP2, COX4I1, UQCR10,
C19orf53, DDRGK1, RBX1, SDR39U1, RTL8A, BLOC1S1, SLC35A4, EPS15L1, ACOT8, RAB4B, PAQR4, ZNF428, USP11, PMVK, IQSEC3, ATG13, STX5, SPAG7, NDUFB10, DYRK1B, PPP2R1A, NAPA, NDUFB9, SAMM50, CABLES2,
ZNF358, RNASEK, SMIM26, ZBTB45, NDUFA8, LRRC46, ATP6V0B, NECAB3, UQCR11, PSMC5, AP3S2, PSMF1, SRP14, C1orf122, GPR137, ATP5PO, ZNF768, SLC13A2, PEX39, LAMTOR5, SLC38A3, SGTA, ASMTL, TMEM143, LDOC1,
TRIR, NDUFB3, TRAPPC1, ATN1, VPS28, SP2, MT-CO2, CCDC97, TCTA, CA11, POM121, PTOV1, ABHD14A, LRRC73, ARL2BP, UBL5, TMEM9, MPND, SLC25A23, IP6K1, YJU2, EDF1, DHPS, SELENOW, TOMM7,
PEF1, ANKRD54, ATP5ME, POLDIP3, GET3, MRPL34, DIRAS1, TIMM17B, COX7A2, CDIPT, NBDY, PDZD11, PCP4, SYVN1, MLLT1, TUBB4A, NEDD8, TRMT112, PRR14, RTL8C, CTDNEP1, FN3K, IPO13, COPS7A, RNF181,
CAMSAP3, ZNF444, GABARAP, PDK2, MT-ND3, ATP5MG, DBP, ATP5MJ, UQCRB, RPS15, FBRS, ATP5F1D, ASPNAT, MARK4, NAT14, TMEM11, MICOS13, NDUFB7, ATP5IF1, VAMP2, TMEM219, MEA1, ZNF385A, TMUB2, PDXP,
TMEM222, WDR83OS, NKIRAS2, EIF3K, MORN5, NDUFA11, WDR83, KCTD2, ARHGAP4, TRAPPC6A, ZNF580, ZER1, NDUFA13, ACO2, GABARAPL2, BEX3, APOO, PMM1, CLIP3, RTL8B, DEDD2, KAT14, VPS4A, CFAP184, MRPL27,
OTUB1, SCAND1, PYGO2, NDUFB11, SLC16A11, NDN, SEZ6L2, SAT2, PRDX2, WDTC1, MTIF3, COX5A, TNK1, TMEM175, BABAM2, TOMM6, SPATA2, DENND6B, KLHDC3, SEPTIN5, NDUFS8, UQCRQ, UBQLN2, DCAKD, CDIP1,
AK1, GEMIN7, PLA2G6, GPR108, COX5B, TUBG2, DMAC2, VPREB3, VPS11, UQCRH, HSPB6, PHYHD1, DRD4, OCEL1, UBE2M, ZNF416, NDUFA7, ATPAF1, C6orf136, HID1, FUNDC1, FUZ, POM121C, ROGDI, DCTN1,
GNG13, PIGU, SKIC8, AIFM3, MIEN1, DRG1, ECSIT, ZNF319, TMEM141, TBKBP1, ZNF362, LENG1, ATP5MK, TMEM258, GCSHP3, DGCR6, RANBP3, MRPL54, NECTIN1, MTATP6P1, NDUFAF3, BTBD2, CFAP20, EMC9, COX17
